Relations of Homo sapiens FAM229A in curated interaction databases, through Pathway Commons

FAM229A interacts with DDX39A (BioGRID) [PMID 32393512].